FKBPL (Homo sapiens): relations recorded in curated interaction databases

FKBPL interacts with AAR2 (IntAct) [PMID 25036637]; AHSA1 (IntAct/BioGRID) [PMID 25036637]; ANKRD49 (IntAct/BioGRID) [PMID 25036637, 26627737, 28514442, 32296183, 33961781]; APP (BioGRID) [PMID 21832049]; BAG2 (IntAct) [PMID 25036637]; BRAF (IntAct/BioGRID) [PMID 28514442, 33961781]; CALCOCO2 (IntAct/BioGRID) [PMID 25416956]; CDC37 (IntAct/BioGRID) [PMID 25036637]; CDKN1A (BioGRID) [PMID 15664193]; CFLAR (IntAct) [PMID 25036637]; CSNK1A1 (IntAct/BioGRID) [PMID 32707033]; CSNK1A1L (BioGRID) [PMID 33961781]; CSNK1D (IntAct/BioGRID) [PMID 28514442, 32707033, 33961781]; CSNK1E (IntAct/BioGRID) [PMID 28514442, 32707033, 33961781]; CTU1 (IntAct/BioGRID) [PMID 28514442]; CYFIP1 (IntAct) [PMID 25036637]; DNM3 (IntAct) [PMID 25036637]; EDRF1 (IntAct/BioGRID) [PMID 28514442, 33961781]; EFTUD2 (IntAct) [PMID 25036637]; EIPR1 (IntAct) [PMID 25036637]; ESR1 (BioGRID) [PMID 23912458]; ETF1 (IntAct) [PMID 25036637]; FAM107A (BioGRID) [PMID 33961781]; FBXO24 (IntAct) [PMID 25036637]; FBXW2 (IntAct) [PMID 25036637].
FKBPL interacts with GET4 (IntAct) [PMID 25036637]; GNA15 (IntAct) [PMID 25036637]; GNAZ (IntAct) [PMID 25036637]; GNB2 (IntAct) [PMID 25036637]; GNB4 (IntAct) [PMID 25036637]; GTF3C5 (IntAct) [PMID 25036637]; HNF4A (BIND) [PMID 14988562]; HSP90AA1 (IntAct/BioGRID) [PMID 15664193, 23912458, 25036637]; HSP90AB1 (IntAct/BioGRID) [PMID 25036637]; HSPA2 (IntAct) [PMID 25036637]; HUS1B (IntAct) [PMID 25036637]; IRS4 (IntAct) [PMID 25036637]; KAT5 (IntAct) [PMID 25036637]; KEAP1 (IntAct) [PMID 25036637]; KIAA1549 (BioGRID) [PMID 28514442, 33961781]; MAP3K12 (BioGRID) [PMID 35101451]; MAP3K8 (IntAct) [PMID 25036637]; MATR3 (IntAct/BioGRID) [PMID 30021884]; MLF1 (IntAct) [PMID 25036637]; MOCS1 (BioGRID) [PMID 33961781]; MOS (IntAct) [PMID 25036637]; NADSYN1 (IntAct/BioGRID) [PMID 28514442, 33961781]; NLRP12 (IntAct) [PMID 25036637]; NOD1 (IntAct) [PMID 25036637]; NR1H3 (IntAct) [PMID 25036637].
FKBPL interacts with PLS1 (IntAct/BioGRID) [PMID 28514442, 33961781]; PSMD3 (IntAct) [PMID 25036637]; PYCR2 (IntAct) [PMID 25036637]; RAF1 (IntAct) [PMID 25036637]; RBCK1 (IntAct/BioGRID) [PMID 23912458, 28514442, 33961781]; RCN2 (IntAct) [PMID 25036637]; RNF31 (IntAct/BioGRID) [PMID 28514442, 33961781]; SETDB1 (IntAct) [PMID 25036637]; SIM2 (IntAct) [PMID 25036637]; SIRT6 (IntAct) [PMID 25036637]; SKP2 (IntAct) [PMID 25036637]; TARS2 (IntAct/BioGRID) [PMID 25036637]; TUBA1B (IntAct/BioGRID) [PMID 25036637]; UBC (BioGRID) [PMID 23912458]; UNC119 (IntAct/BioGRID/HPRD) [PMID 16169070]; USP18 (IntAct) [PMID 25036637]; USP19 (IntAct/BioGRID) [PMID 25036637]; WSB2 (IntAct) [PMID 25036637]; XPO1 (BioGRID) [PMID 26673895].
FKBPL is in a complex with CDKN1A (CORUM) [PMID 15664193]; HSP90AA1 (CORUM) [PMID 15664193].